Organism: Homo sapiens
Source: Enrichr library Orphanet Augmented 2021
Set type: genes associated with a disease
Resource: http://www.orphadata.org/

Genes (103):
ABHD16A AGTRAP APH1A APMAP ARPC3 ATP6AP1 ATP6V0B ATP6V0D1 ATP6V0E1 ATRAID BCAP31 C1GALT1C1 CANT1 CAP1 CAPZB CHMP2A CIB1 CMTM6 CNPPD1 CYB561D2 DDOST DNASE2 DYNLT1 EDEM2 ELOVL1
EMC7 ERP44 ETHE1 FTL GABARAP GBA1 GLB1 GMPR2 GNG5 GNS GPR108 GRN HEXB IFNGR2 LAPTM4A LMAN2 LRP10 M6PR MGAT1 MPDU1 MSRB1 MTX1 MUL1 MYDGF MYL12B
MYL6 NAGA NCSTN NEU1 NOP10 NPC2 ORMDL2 OS9 PGD PIGT PIGV PPP1R11 PPP4C PPT1 PSAP PSEN1 PSENEN RAB5C RER1 RNASEK RNF185 RNPEP RPN1 S100A11 SCAMP2
SCPEP1 SDF2 SERTAD3 SHISA5 SLC35A2 SLC61A1 SNX17 SPG21 SSR2 STX5 TALDO1 TM9SF1 TM9SF2 TM9SF4 TMBIM6 TMED9 TMEM179B TMEM50A TMUB2 TNFRSF1A TOR1B TRIM21 TRPC4AP TSG101 TXNDC12
UNC93B1 YIPF1 YIPF3

Gene list: NON RARE IN EUROPE: Hidradenitis suppurativa ORPHA:387
